regulation of sensory perception
Homo sapiens, Harmonizome dataset GO Biological Process Annotations

Any process that modulates the frequency, rate or extent of sensory perception, the series of events required for an organism to receive a sensory stimulus, convert it to a molecular signal, and recognize and characterize the signal. (Gene Ontology, GO_0051931)

Link: http://amigo.geneontology.org/amigo/term/GO:0051931
Set type: biological process
Association: gene-biological process associations from curated gene annotations
Measurement: association by literature curation

Genes (26):
NPY2R, GRIN2D, OPRM1, F2R, SCN11A, KCNJ10, EDN1, ADORA1, NPFF, IL10, ADRA2C, TAFA4, CCL3, COMT, VIP, OPRD1, ACP3, OXT, SLC9A1, EDNRB, GRM1, OPRPN, SPX, CCK, GRIN2A,
MGLL
